# Leukocyte, Prostate, Prostate Cancer

Organism: Homo sapiens
Source: CellMarker 2.0
Tissue: Prostate
Condition: Prostate Cancer

Marker genes (1):
- PTPRC (protein tyrosine phosphatase receptor type C): reported as CD45; review (PMID 35419596)

Cell Ontology: CL:0000738
Papers: Comprehensive assessment of cellular senescence in the tumor microenvironment. Briefings in bioinformatics 2022 (PMID 35419596)
